ATF7 (activating transcription factor 7)
Homo sapiens, ChEA3 tissue library, ovary

Content: genes co-expressed with the factor in samples of this tissue

Co-expressed genes (300):
PATL1 ARL2BP ATP2A2 TGOLN2 MAPRE2 NXF1 SERTAD2 PAK2 WASF2 TFE3 AP2B1 PSME3 CS ZBED3 PCBP2 SEC31A YWHAE FAM168B LARP1 MT-CO1 PCBP1 SNX1 PTP4A1 FAM120B MAP1LC3B
WASF1 SRRM2 SNRPGP4 PACS1 SRP68 PRPF8 PPRC1 RP4-657E11.10 SEC63 EIF1 SLC41A1 CAPZB MYADM HNRNPUL1 DDX5 CTD-2010I16.1 KLF6 PRPS1P2 MAT2A ABHD4 EIF4G2 SERINC3 SPEN TARDBP CHAMP1
NCSTN ZC3H7A UBE2FP1 TNPO3 RNF10 RIMOC1 ATXN1L ENAH EGR1 PRRC2A DUSP5P1 HNRNPA2B1 ZFP36L1 OSMR CLCN6 DPY19L2P5 UTP4 PRR14 RP11-730A19.9 PRRC2B GSK3B TEX261 RP11-529F4.1 B4GALT1 PITPNB
POLDIP3 PSMF1 FUT4 CYP2F2P RBM22 CYB5R3 ACTR2 SRPRA AC114776.1 KCTD8 RP11-326C3.16 CCNI HNRNPH3 RP11-927P21.12 MCTS2 KCTD10 TRAM2 SH3PXD2B ANKRD40 AC016629.7 TMEM43 NRDC UBXN4 LDLR PHF10
AC068134.10 VAMP2 TRGV7 NFATC3 WI2-1896O14.1 PITPNA RAPH1 TMEM131 ANKHD1-EIF4EBP3 KHDRBS1 PPP1R15B HNRNPA1 RP11-426K3.1 RP11-727A23.1 MAPK1IP1L GTF2IP23 PLP2 OXSR1 STAU1 RNMT PRKCA TPP1 TIMP2 PRDM4 SLC7A1
BAG6 ZDHHC9 SERINC1 PARVA BRD2 PRRG1 PAIP2 SCML2P2 NFIL3 SERPINB8 LPCAT3 OCRL ZKSCAN8 GATA4 RANBP10 MED14 ZCCHC14 NSF PPP6C SELENON RP11-155G14.5 DAZAP2 EP300 YARS1 CNST
MT-ND4 ARFGAP3 EIF2S1 RASAL2 ATP1A1 FKBP1A CNOT1 TP53BP2 TDG TMEM214 VCL FUBP3 PTCHD3P1 CSGALNACT2 UBA52P6 RP11-835E18.4 FLNB FKBP5 TRAFD1 NAF1 PLA2G4A TCAF1 AFF4 ELOVL5 RP11-390G14.1
AREG MRFAP1 TAB3 PICALM RHOA HS2ST1 LARP4B ZBTB21 VAT1 SRF S100A10 MAPRE1 RP11-12D24.6 ZFAND3 SLC6A6 HADHA RALB APPL2 IKZF5 OR8T1P H3P6 SORBS2 SRSF5 EDC3 DDX42
UBQLN2 GSK3A MTMR2 RAB31 AC000041.10 TRIP4 EHD2 MAP4 RP11-51F16.9 RP11-730B22.1 INTS7 PORCN ASXL2 ZDHHC5 PTGS2 HNRNPH1 JMJD6 CCN1 RDX STOM BNIP3P11 CTB-50E14.5 MBOAT4 TSSK4 PGRMC2
RAC1 NCOA1 FOS MRTFA SUPT6H USP14 CCNK C21orf140 GLI3 MPRIP CHST3 OGFOD1 RPA1 ANXA5 DHX33 BET1L LATS2 SNRNP200 ANTXR1 APEX1 GREB1L NRSN2 ATP6V1D RP11-104G3.2 RP11-359E7.3
RHBDD2 WDR26 RP11-252A24.8 PTPN9 ZFAND5 NT5C1A TAF15 HNRNPD UBA1 RP11-762I7.5 DEDD RPL5P30 NFE2L2 USP13 UBE2V1 TEAD1 RP11-364B14.3 TOM1L2 PPP2R2A LTV1 FAM3C2P MIEF1 IL6ST SCD GNA12
NELL2 LGALS8 ELK1 CASC3 TIMP1 MTATP6P11 RCOR1 DPYSL3 DDX24 MT-ND4L CTA-253N17.1 MGARP LIPA SSX2IP EIF4EP1 CITED2 GANAB PIAS3 PWWP3B SF3B4 LATS1 ST3GAL4 AC069282.6 PRKAR2B RP11-382B18.5
